Organism: Homo sapiens
Source: Enrichr library Rummagene transcription factors
Set type: gene sets mined from supplementary tables of open-access papers
Resource: https://rummagene.com/

Genes (40):
ARF1, GTF2B, BCL3, MAD2L1BP, RASSF5, EAF1, HERPUD1, BACH1, WDR47, ZBTB10, GET4, SDE2, PNPLA8, CEBPZ, RILPL2, RWDD1, CRY2, ATP1B1, CD86, EP300, CMTM6, CXXC5, DEDD2, ZRANB1, CENPC,
KLHL24, RAPGEF1, IFNGR2, UBE2F, ATP6V0B, SFPQ, PRXL2C, GPR84, KLF3, ATG2A, KDM3A, STRAP, SREK1, UBE2D3, CCNL1

Gene set: PMC9746818-jciinsight-7-152886-s077.pdf-22-ENSG00000197619 ZNF615
Study: PMC9746818
